Shewanella woodyi ATCC 51908: curated Gene Ontology annotations
Source: UniProt-GOA
Evidence codes: EXP inferred from experiment; ISS sequence or structural similarity

periplasmic space (cellular component, GO:0042597)
- ardA (Acrylate reductase flavoprotein subunit): located in, EXP PMID:38831506
- ardB (Acrylate reductase cytochrome subunit): located in, EXP PMID:38831506

L-tryptophan 2,3-dioxygenase activity (molecular function, GO:0004833)
- kynA (Tryptophan 2,3-dioxygenase): enables, ISS

dimethylpropiothetin dethiomethylase activity (molecular function, GO:0047869)
- dddY (Dimethylsulfoniopropionate lyase DddY): enables, ISS

glycerol kinase activity (molecular function, GO:0004370)
- glpK (Glycerol kinase): enables, ISS

heme binding (molecular function, GO:0020037)
- kynA: enables, ISS

protein homodimerization activity (molecular function, GO:0042803)
- hemF (Oxygen-dependent coproporphyrinogen-III oxidase): enables, ISS

trans-L-3-hydroxyproline dehydratase activity (molecular function, GO:0050346)
- Swoo_2821 (Trans-3-hydroxy-L-proline dehydratase): enables, EXP PMID:24980702

transaldolase activity (molecular function, GO:0004801)
- tal (Transaldolase): enables, ISS

glycerol metabolic process (biological process, GO:0006071)
- glpK: involved in, ISS
